17711579-Figure4
Homo sapiens, Harmonizome dataset GeneSigDB Published Gene Signatures

Study: PMID:17711579
Link: http://genesigdb.org/genesigdb/signaturedetail.jsp?signatureId=17711579-Figure4
Set type: PubMedID
Association: gene-PubMedID associations by PubMedID of publication reporting gene signature
Measurement: association by data aggregation

Genes (72):
ACKR2, APOLD1, ARRDC1-AS1, ASB6, C14orf132, CAPN2, CCDC181, CCDC34, CCNB3, CD2AP, CD99L2, CENPS, CLSTN2, COL5A2, CORO7, DIAPH3, ELMO3, ERCC2, FAM117A, FAM217B, FSTL1, FTHL17, FZD6, GAS1, GRB14,
IFT81, IGFBP6, IL15, ING2, KATNB1, LPP, MORN1, MRPS16, MTM1, MYH3, NADSYN1, NAPG, NEK1, NFKBIZ, NRIP1, OMD, OSGEP, PALS1, PGAP1, PHF20, PLGRKT, PNOC, PRB3, PSMF1, PTPN2,
RNF103, RNF125, RNF5, SLC18B1, SLC24A1, SLC38A3, SMC2, SNIP1, SNX16, SPATA20, SPTAN1, TERF1, THBS1, TIA1, TIMP3, TMOD2, TUBD1, USP3, USP32, VPS13C, WDR4, WDR76
